BL2928 (BHLHE40)
Homo sapiens, Harmonizome dataset NURSA Protein Complexes

Set type: protein complex
Association: protein-protein complex associations by identification of protein in complex recovered using IP-MS
Measurement: protein complex by immuno-precipitation followed by mass spectrometry

Genes (150):
- ACTB (actin beta)
- AKAP8 (A-kinase anchoring protein 8)
- ANLN (anillin, actin binding protein)
- BAZ1B (bromodomain adjacent to zinc finger domain 1B)
- BHLHE40 (basic helix-loop-helix family member e40)
- CCAR1 (cell division cycle and apoptosis regulator 1)
- CCAR2 (cell cycle and apoptosis regulator 2)
- CCDC25 (coiled-coil domain containing 25)
- CCT2 (chaperonin containing TCP1 subunit 2)
- CCT8 (chaperonin containing TCP1 subunit 8)
- CDC5L (cell division cycle 5 like)
- CDK12 (cyclin dependent kinase 12)
- CHD4 (chromodomain helicase DNA binding protein 4)
- CHD8 (chromodomain helicase DNA binding protein 8)
- CHERP (calcium homeostasis endoplasmic reticulum protein)
- CKAP5 (cytoskeleton associated protein 5)
- CLASP2 (cytoplasmic linker associated protein 2)
- CNOT1 (CCR4-NOT transcription complex subunit 1)
- CNOT3 (CCR4-NOT transcription complex subunit 3)
- DCD (dermcidin)
- DDX17 (DEAD-box helicase 17)
- DDX21 (DExD-box helicase 21)
- DDX23 (DEAD-box helicase 23)
- DDX3Y (DEAD-box helicase 3 Y-linked)
- DDX42 (DEAD-box helicase 42)
- DDX46 (DEAD-box helicase 46)
- DDX5 (DEAD-box helicase 5)
- DHX15 (DEAH-box helicase 15)
- DHX9 (DExH-box helicase 9)
- DIDO1 (death inducer-obliterator 1)
- DLAT (dihydrolipoamide S-acetyltransferase)
- DNAJC17 (DnaJ heat shock protein family (Hsp40) member C17)
- DNM2 (dynamin 2)
- DSG1 (desmoglein 1)
- DSP (desmoplakin)
- EEF1A1 (eukaryotic translation elongation factor 1 alpha 1)
- EEF1G (eukaryotic translation elongation factor 1 gamma)
- EFTUD2 (elongation factor Tu GTP binding domain containing 2)
- EIF4G1 (eukaryotic translation initiation factor 4 gamma 1)
- EWSR1 (EWS RNA binding protein 1)
- EXOSC10 (exosome component 10)
- FASN (fatty acid synthase)
- FKBP15 (FKBP prolyl isomerase family member 15)
- FNBP4 (formin binding protein 4)
- GEMIN5 (gem nuclear organelle associated protein 5)
- GTF2I (general transcription factor IIi)
- GTF2IRD1 (GTF2I repeat domain containing 1)
- GTF3C1 (general transcription factor IIIC subunit 1)
- GTF3C3 (general transcription factor IIIC subunit 3)
- GTSE1 (G2 and S-phase expressed 1)
- HCFC1 (host cell factor C1)
- HDLBP (high density lipoprotein binding protein)
- HELLS (helicase, lymphoid specific)
- HLTF (helicase like transcription factor)
- HNRNPK (heterogeneous nuclear ribonucleoprotein K)
- HNRNPU (heterogeneous nuclear ribonucleoprotein U)
- HNRNPUL1 (heterogeneous nuclear ribonucleoprotein U like 1)
- HSP90AA1 (heat shock protein 90 alpha family class A member 1)
- HSP90AB1 (heat shock protein 90 alpha family class B member 1)
- HSP90B1 (heat shock protein 90 beta family member 1)
- HSPA1A (heat shock protein family A (Hsp70) member 1A)
- HSPA1B (heat shock protein family A (Hsp70) member 1B)
- HSPA1L (heat shock protein family A (Hsp70) member 1 like)
- HSPA5 (heat shock protein family A (Hsp70) member 5)
- HSPA8 (heat shock protein family A (Hsp70) member 8)
- HSPB1 (heat shock protein family B (small) member 1)
- HSPD1 (heat shock protein family D (Hsp60) member 1)
- IK (IK cytokine)
- IPO5 (importin 5)
- KIF23 (kinesin family member 23)
- KIF2C (kinesin family member 2C)
- KPNB1 (karyopherin subunit beta 1)
- MAD1L1 (mitotic arrest deficient 1 like 1)
- MATR3 (matrin 3)
- MKI67 (marker of proliferation Ki-67)
- MYH9 (myosin heavy chain 9)
- NAT10 (N-acetyltransferase 10)
- NDRG1 (N-myc downstream regulated 1)
- NONO (non-POU domain containing octamer binding)
- NOP2 (NOP2 nucleolar protein)
- NSD3 (nuclear receptor binding SET domain protein 3)
- NUCLEOLIN (nucleolin multifunctional protein)
- NUMA1 (nuclear mitotic apparatus protein 1)
- NUP153 (nucleoporin 153)
- PARP1 (poly(ADP-ribose) polymerase 1)
- PAXBP1 (PAX3 and PAX7 binding protein 1)
- PCBP1 (poly(rC) binding protein 1)
- PCBP2 (poly(rC) binding protein 2)
- PCMT1 (protein-L-isoaspartate (D-aspartate) O-methyltransferase)
- PHGDH (phosphoglycerate dehydrogenase)
- PIK3CA (phosphatidylinositol-4,5-bisphosphate 3-kinase catalytic subunit alpha)
- PKP3 (plakophilin 3)
- PLOD1 (procollagen-lysine,2-oxoglutarate 5-dioxygenase 1)
- POLR1B (RNA polymerase I subunit B)
- PPP1R10 (protein phosphatase 1 regulatory subunit 10)
- PPP1R2 (protein phosphatase 1 regulatory inhibitor subunit 2)
- PRDM10 (PR/SET domain 10)
- PRDX1 (peroxiredoxin 1)
- PRDX2 (peroxiredoxin 2)
- PRDX6 (peroxiredoxin 6)
- PRPF3 (pre-mRNA processing factor 3)
- PRPF4 (pre-mRNA splicing tri-snRNP complex factor PRPF4)
- PRPF40A (pre-mRNA processing factor 40A)
- PRPF6 (pre-mRNA processing factor 6)
- PRPF8 (pre-mRNA processing factor 8)
- RACGAP1 (Rac GTPase activating protein 1)
- RAVER1 (ribonucleoprotein, PTB binding 1)
- RBM10 (RNA binding motif protein 10)
- RBM15 (RNA binding motif protein 15)
- RBM17 (RNA binding motif protein 17)
- RBM25 (RNA binding motif protein 25)
- RBM6 (RNA binding motif protein 6)
- RFC1 (replication factor C subunit 1)
- RIF1 (replication timing regulatory factor 1)
- RPRD2 (regulation of nuclear pre-mRNA domain containing 2)
- RPS27A (ribosomal protein S27a)
- RUVBL2 (RuvB like AAA ATPase 2)
- SART1 (spliceosome associated factor 1, recruiter of U4/U6.U5 tri-snRNP)
- SCAF4 (SR-related CTD associated factor 4)
- SCRIB (scribble planar cell polarity protein)
- SEC16A (SEC16 homolog A, endoplasmic reticulum export factor)
- SF1 (splicing factor 1)
- SF3A1 (splicing factor 3a subunit 1)
- SF3B1 (splicing factor 3b subunit 1)
- SF3B2 (splicing factor 3b subunit 2)
- SF3B3 (splicing factor 3b subunit 3)
- SFPQ (splicing factor proline and glutamine rich)
- SFSWAP (splicing factor SWAP)
- SNRNP200 (small nuclear ribonucleoprotein U5 subunit 200)
- SYMPK (symplekin scaffold protein)
- TAF15 (TATA-box binding protein associated factor 15)
- TCOF1 (treacle ribosome biogenesis factor 1)
- TFIP11 (tuftelin interacting protein 11)
- TOP2A (DNA topoisomerase II alpha)
- TOP2B (DNA topoisomerase II beta)
- TPR (translocated promoter region, nuclear basket protein)
- TPX2 (TPX2 microtubule nucleation factor)
- TUBA1C (tubulin alpha 1c)
- TUBA3E (tubulin alpha 3e)
- TUBA4A (tubulin alpha 4a)
- TUBB (tubulin beta class I)
- TUBB3 (tubulin beta 3 class III)
- TUBB4B (tubulin beta 4B class IVb)
- U2AF2 (U2 small nuclear RNA auxiliary factor 2)
- U2SURP (U2 snRNP associated SURP domain containing)
- USP39 (ubiquitin specific peptidase 39)
- VIM (vimentin)
- WRNIP1 (WRN helicase interacting protein 1)
- YLPM1 (YLP motif containing 1)
- ZC3HAV1 (zinc finger CCCH-type containing, antiviral 1)
